Set: Erythrocyte Mean Corpuscular Hemoglobin Test
Species: Homo sapiens
Database: Enrichr library DisGeNET
Set type: genes associated with a disease
Resource: https://www.disgenet.org

Genes (386):
MARCHF8, ABCA6, ABO, ACAD10, ACADS, ACOXL, ADAM12, ADAMTS13, ADAP2, AFF1, AIP, AK9, AKAP10, AKIP1, ALDH2, ALDH8A1, ALOX5, ANK1, ANP32B, AP3D1, ARHGAP27, ARHGEF17, ARK2N, ARL17B, ARMC2,
ASPHD1, ATAD2B, ATP2B4, ATR, ATXN2, AXIN1, BBOF1, BBS7, BCL11A, BCL2, BCL2L1, BPIFC, BRAP, BTN3A2, BYSL, C11orf21, C11orf65, CABP2, CABP4, CACFD1, CACNA1C, CALR, CARMIL1, CASC15, CBFB,
CCDC144CP, CCDC162P, CCDC26, CCNA2, CCND3, CDH1, CDH3, CDK12, CEP104, CEP57L1, CGGBP1, CHAF1A, CHKB, CHKB-CPT1B, CHTF18, CHURC1-FNTB, CIMIP4, CLCN6, CNNM2, CNTN2, CORO1B, CPEB4, CPS1, CPT1B, CRHR1,
CSRP3, CTDSPL2, CTNND2, CUX2, DDC, DENND2B, DENND4A, DFFB, DHDDS, DHRS13, DNASE2, DOC2GP, DOT1L, DPP8, DSTYK, DUS2, E2F2, EDC4, EHBP1L1, EIF2AK4, ENKD1, EPHB4, ERAL1, ERG, ERI1,
ESR2, EXOSC9, FAM222B, FAM234A, FARSA, FBXL19, FBXL20, FBXO24, FBXO7, FGD5, FIG4, FNTB, FOXP1, FRS3, G6PD, GCDH, GIGYF1, GK5, GLIS3, GLRX5, GMPR, GRK2, GSTP1, GYPA, H1-2,
H2AC1, H2AC4, H2AC6, H2BC1, H2BC5, H2BC6, H3C12, H4C2, H4C3, HACD3, HAUS1, HBS1L, HCG9, HDGFL2, HECTD4, HFE, HK1, HLA-A, HLA-DQA1, HLA-J, HMGB1, HMGN4, HORMAD2, HSD3B7, HSPA12A,
IGDCC4, IHO1, IKZF1, ILKAP, INTS14, INTU, ITGAD, ITSN1, KANSL1, KANSL1-AS1, KAT2B, KAT7, KCNH1, KCTD13, KCTD17, KLF16, KLHDC7B, LCAT, LEPR, LINC00649, LINC00885, LINC01122, LINC01221, LINC01222, LINC02210,
LINC02210-CRHR1, LINC02537, LINC02571, LITATS1, LMF2, LRIG1, LRRC47, LUC7L, MAPT, MAPT-AS1, MAST1, MAX, MED20, MEF2C, MEF2C-AS1, MIDEAS, MIPOL1, MIR4432HG, MIR4435-2HG, MLEC, MN1, MOG, MOSPD3, MPND, MPST,
MYB, MYH9, MYO16, NAA25, NCAPH2, NCOR2, NDOR1, NDUFV1, NDUFV1-DT, NFATC3, NOL4L, NPHP3, NPHP3-ACAD11, NPRL3, NRG4, NRIP3, NRN1L, NSF, NUP205, NUTF2, OR10Z1, OR5V1, OR6P1, OR6Y1, PCID2,
PCIF1, PGS1, PHF12, PIBF1, PIEZO1, PLA2G15, PLA2G4A, PLCL2, PLEKHM1, PLIN4, PLS1, PNPLA3, POLR1HASP, PPCDC, PPP1R1B, PPRC1, PRDM16, PRICKLE4, PRKAG2, PRKCE, PRR3, PSMA3, PSMB10, PSMB5, PSORS1C1,
PSORS1C3, PTK2, PTPN11, PVT1, RAB10, RAB11B-AS1, RAB8A, RAD23A, RAD51B, RANBP10, RAPSN, RASA2, RBBP5, RBPMS, RCL1, RFC1, RHBDF1, RIPOR2, RMND5A, RNF43, RNPEPL1, RPL6, RPS6KB2, RRP1B, RTBDN,
SBF2, SCAMP2, SCAMP5, SCGN, SCO2, SENP1, SENP7, SERTAD2, SESN1, SETD1A, SEZ6, SH2B3, SH3GL1, SKIC8, SLC12A4, SLC16A10, SLC17A1, SLC17A2, SLC17A3, SLC17A4, SLC20A2, SLC24A1, SLC25A37, SLC39A9, SLC40A1,
SLC4A1, SLC7A5, SMG9, SMIM1, SMIM19, SMOC1, SPECC1, SPIDR, SPPL2C, SPTA1, ST3GAL3, STARD3, STKLD1, SURF4, SYCE2, SYCE3, TAF8, TAL1, TBX10, TBX21, TBX6, TCAP, TERT, TEX9, TF,
TFDP2, TFEB, TFR2, TFRC, THADA, THRB, TIMM23, TIPARP, TMCC2, TMEM116, TMEM134, TMEM72, TMEM72-AS1, TMEM9B, TMEM9B-AS1, TMPRSS6, TNRC6B, TP53, TRAF3IP3, TRAF4, TRIM10, TRIM14, TRIM31, TRIM31-AS1, TRIM38,
TRIM40, TRIM58, TSBP1, TSNAXIP1, TST, TTC28, TYMP, TYMS, UBE2E2, UBE2L3, UBE2Q2, UBTF, UBXN6, UNC119B, USF2, USP49, VPS13B, WIPI2, WNT3, XPO7, XRN1, XRN2, YDJC, ZAN, ZBTB38,
ZBTB7A, ZDHHC19, ZFAND4, ZFPM1, ZMIZ1-AS1, ZNF217, ZNF322, ZNF654, ZNF839, ZNRF3, ZSCAN23
